Organism: Drosophila melanogaster
Source: Gene Ontology annotations
Aspect: cellular component
Evidence codes: IDA direct assay

Genes annotated directly (1):
- Gat (GABA transporter): located in, IDA PMID:25033182

GO term: glial cell projection
A prolongation or process extending from a glial cell.
Identifier: GO:0097386
Parent terms: is a plasma membrane bounded cell projection
